Organism: Rattus norvegicus
Source: Rat Genome Database disease ontology annotations
Evidence codes: ISO sequence orthology

Genes annotated directly (5):
- Ift122 (intraflagellar transport 122): ISO from CTD; ISO from ClinVar PMID:25741868
- Ift140 (intraflagellar transport 140): ISO from ClinVar PMID:29688594
- Ift43 (intraflagellar transport 43): ISO from CTD
- Wdr19 (WD repeat domain 19): ISO from CTD; ISO from ClinVar
- Wdr35 (WD repeat domain 35): ISO from CTD

Further genes annotated to more specific terms (2):
- Cilk1 (ciliogenesis associated kinase 1)
- Spag17 (sperm associated antigen 17)

Disease: cranioectodermal dysplasia
A syndrome that is characterized by characterized by sagittal craniosynostosis and facial, ectodermal, and skeletal anomalies.
Identifier: DOID:0050577
Synonyms: Levin syndrome; Sensenbrenner syndrome
Parent terms: is a autosomal recessive disease; is a ectodermal dysplasia; is a craniosynostosis
Child terms with annotated genes: cranioectodermal dysplasia 1 (1); cranioectodermal dysplasia 2 (2); cranioectodermal dysplasia 3 (1); cranioectodermal dysplasia 4 (1); Cranioectodermal dysplasia 5 (1); Cranioectodermal dysplasia 6 (1)
